Gene set: Rabeprazole
Species: Homo sapiens
Database: Enrichr library MAGMA Drugs and Diseases
Set type: genes mapped to variants associated with a trait
Resource: https://github.com/nybell/drugsets/tree/main/DATA/GENESETS

Genes (12):
- ALDH1A1 (aldehyde dehydrogenase 1 family member A1)
- ALOX15B (arachidonate 15-lipoxygenase type B)
- ATP4A (ATPase H+/K+ transporting subunit alpha)
- ATP4B (ATPase H+/K+ transporting subunit beta)
- CYP2C19 (cytochrome P450 family 2 subfamily C member 19)
- EHMT2 (euchromatic histone lysine methyltransferase 2)
- HEXB (hexosaminidase subunit beta)
- IL10 (interleukin 10)
- IL1B (interleukin 1 beta)
- MAPT (microtubule associated protein tau)
- TNF (tumor necrosis factor)
- VDR (vitamin D receptor)
